# Rem Sleep Behavior Disorder

Organism: Homo sapiens
Source: Harmonizome dataset DisGeNET Gene-Disease Associations
Set type: disease
Association: gene-disease associations curated from genetic association studies
Measurement: genetic association by data aggregation from genome-wide association and other genetic association studies

A sleep disorder that involves abnormal behavior including the acting out of violent or dramatic dreams during the sleep phase with rapid eye movement. (Human Disease Ontology, DOID_9091)

Genes (46):
RNH1, PRKN, SLC14A2, CPLX1, ASXL1, LRRK2, PPP1R2C, BEAN1, REM1, MAPT, SLC6A3, YWHAE, LOC101060233, LAMC2, GAK, OPN1MW2, APOE, CLOCK, SNCB, PDSS2, POR, SCARB2, UTS2R, PRNP, SNCA,
DGKQ, PAFAH1B1, TMEM175, FBXO7, GBA1, MC1R, SF3B1, TET2, SNCG, TPO, CSF2, HCRT, PPP1R13L, OPN1MW, CIT, TK2, GDF1, SMUG1, IL10, SHC3, PSG5

Link: https://www.disgenet.org/browser/0/1/0/C0751772
